ATP-dependent histone chaperone activity (GO:0140674)
Mus musculus, miEAA, GO Annotations indirect mature

microRNAs (5):
mmu-miR-203-3p, mmu-miR-150-5p, mmu-miR-489-3p, mmu-miR-31-5p, mmu-miR-124-3p
